ZNF749 (zinc finger protein 749)
Homo sapiens, ChEA3 tissue library, skin

Content: genes co-expressed with the factor in samples of this tissue

Co-expressed genes (300):
FMN1, SLC24A5, PRKD3, CTNNB1, MYO5A, FARP2, GNA13, TRPM1, TBC1D16, RASSF3, EDNRB, GCNT2, ARHGEF11, SLC45A2, PLP1, BACE2, MAD1L1, GCNT2P1, WDFY1, FOXD3, DUSP4, LZTS1, PACSIN2, MLEC, ITPKB,
DDB1, C10orf90, AMMECR1L, IRF4, RP11-712L6.8, SNCA, CDK2, MITF, LYST, INPP4B, PAG1, ZNF106, QPCT, PAX3, LRRC45, GPAT4, RTTN, PLXNA1, TTYH2, GAPDHS, BCL2A1, TYR, RAB32, MCF2L, MLANA,
ST6GALNAC3, CAPN3, RP11-62G11.1, PPM1H, CRACD, LRPPRC, TLE1, AFG3L2, CPSF1P1, H1-2, GPR143, SLC18B1, PTPRJ, RTEL1, OCA2, PLXNC1, MC1R, TNPO1, WHRN, NPM2, IGSF11, H2AC4, SPRED1, ZFYVE27, DEFB134,
SLC6A15, ZNF697, SLC23A2, RPP25, TPCN2, BLTP2, RPS7, EIF4BP4, LMTK1, CLPB, DMXL1, FAM53B, HPS4, SORT1, ETV5, PRUNE2, RNF144A, SLC25A13, H1-4, BAMBI, TMED8, FOXO4, RPS17, CCDC154, RP13-726E6.2,
H3P4, DNAJC13, ABR, WDR81, CLCN7, LAMA1, HMG20B, ANKRD27, ITPK1, RETSAT, OR2C3, H2AC20, RPA2P1, H1-5, H3C13, AP1S2, CHST11, SENP3, MTOR, MSGN1, PTTG1IP, NUP205, CAPRIN1, OR10AD1, TRIB2,
H2BC11, UBA2, TBC1D14, IPO7, METTL9, RCC2, UBE2E1, H2BC17, XPO4, KRT8P46, RP11-138C24.2, THAP12P8, RRAGD, GPM6B, MGAT5B, GJA3, ACADS, RAP1GAP, CABLES1, ASAH1, RP11-521A24.1, PMEL, CYP27A1, KLHDC3, ZFYVE26,
TNFRSF14, HAGHL, DCAF11, RP11-59E19.3, TMX2P1, HSPA4, AIFM3, IGSF3, SLC1A4, AC002542.2, APH1A, UTP18, SOCS6, SPRING1, LIMD1, PRKCE, CYTH3, ELOA3P, SMG1P2, AIF1L, ZFYVE16, USP35, FBLL1, MYO9B, TYRP1,
TBC1D7, H3C1, AGPS, PHLPP1, PDE4D, PFKM, CEP131, CBX3P7, HACL2, ZNF792, DIPK1B, AMDHD2, OR52I1, FSTL5, MBP, SNX25, IGSF8, TDRD7, EIF4B, URB1, CBX3, DHX9, MLPH, TMCC2, RGS12,
ALX1, RPL4, GAS7, BIRC7, H2AC25, HCG4, H2BC4, FBXW5, AGPAT5, AC012314.1, AC012314.2, AC012314.3, AC012314.4, AC012314.5, AC012314.6, AC006987.6, CDK5R1, GYG2, ST3GAL4, FBXW11, FAM27E2, FAM201B, PEX10, SGSM3, WIZP1,
OSTM1, TM4SF5, RP11-495P10.4, CNOT1, IL17D, LGALS3BP, SEPTIN9, ARPP19, SERPINA2, ACP5, NLGN1, GMPR, SRGAP2D, ENTPD6, PTCHD3P2, KCNAB2, ANAPC1, ENO1P2, ARFGEF2, C1QBP, CLTC, RP11-77B22.1, H2AC13, FAM90A8, FAM27E3,
FSCB, POLR1B, AMBRA1, GAPDHP52, RP11-534P19.1, MAP3K11, CHTF8, APEH, SCARB1, NEURL4, AC103564.6, ADIG, SLC39A6, SPIRE1, DYNC1H1, MBOAT1, ETF1, NLE1, CTD-2027G2.1, RPL30, PIP4K2B, RP11-118M12.2, H3C15, H3C14, DHX37,
MYEF2, MTND1P5, BCHE, MFSD12, OR2B8, MMP17, AZIN1, ADAM24P, RP13-395E19.4, CICP19, RP11-505P4.5, XRCC5, CCT3, SEMA4C, RP11-690C23.5, CHMP1AP1, SOX10, CYC1, RP11-109E12.4, AC006987.4, PTPN2P2, RBMXL2, CENPB, ARHGAP42, AKT1
